Organism: Mus musculus (genes given as human orthologs)
Source: Harmonizome dataset MPO Gene-Phenotype Associations
Set type: phenotype
Association: gene-phenotype associations from phenotyping studies of knockout mice
Measurement: association by various assays depending on phenotype

Genes (553):
SPP1, C3, SLC16A1, KCNE3, TCEAL9, CYP11B1, DLL1, PDK4, DGAT1, NPHP3, UHMK1, IL21R, UCP1, PLA2G15, FABP3, PITPNA, NR3C1, PRF1, GPR39, ACACB, KCNA6, FKBP5, NQO1, RORA, MECP2,
UACA, CTH, CYB5R4, CRHR2, MC4R, ATP8B2, COL4A5, DLG4, CBX6, NPY1R, SAA1, VGF, APOF, GPD2, CYP11A1, NRCAM, CDKN1A, ABCB4, RAPGEF3, LEPR, SAR1B, MIR378A, FTO, SERPINA12, APOC1,
BTK, CYP11B2, UCN2, PDYN, DGAT2, ANGPTL3, ANGPTL8, APC, IRS1, MCF2L, CAT, BRD2, SLC2A4, HMGN1, ATP1A1, SERPINE1, PEX11A, SLC3A1, NCOA6, LPL, MCHR1, CTF1, TRPC2, SERF1A, NR1D1,
PCMT1, SERPINA6, BBS12, TMEM167A, SIRT7, SEC61A1, PARVB, SLC40A1, GHR, AGPAT2, GRIN2D, SEC24A, THEM5, CHD7, OSBPL8, PRKAB2, CCDC77, SST, STEAP4, PLAT, PEX1, PPP1R3C, VANGL2, GTF2IRD1, BBS4,
HSD3B7, ASPM, ADCYAP1, PEX2, GALC, GLG1, PLAGL2, TBX19, NOS1, FFAR1, FOXA1, LDLR, LYPD3, FAM117B, CEBPB, MALRD1, GPBAR1, APOA4, ADCY10, PIK3C2A, EPM2A, HADHA, SLC4A5, ESR1, GAL,
CPE, SLCO1B3, PLSCR3, CD36, CLDN7, HNF1A, SCIMP, PDE6B, TBC1D4, STARD4, CCDC120, ARRDC3, FADS1, SLC10A2, CIDEB, BSCL2, APOM, MIR122, NPC1L1, ADIPOQ, NPC1, TRAF3, SLC51A, SERTAD2, DRD2,
AQP7, HADH, MIA2, COQ4, G0S2, PDZK1, UBE3B, REN, PPARGC1B, ABCG5, AVPR1B, FOXA2, FGF21, PLTP, CBL, SOAT2, OCA2, PLIN5, STARD10, NR5A2, GHRHR, SLC2A8, LEP, CYP8B1, ABCA7,
MLXIPL, INS, NR3C2, SEC14L2, NDST3, UTS2, DDI2, IFT80, TNF, SELENOM, CNR1, WFS1, SAMD4A, UCN, AGL, BAG3, ALOX5, PHYH, CAVIN1, MARK4, INSIG1, REG3G, HSD11B2, MARK2, TLR5,
CIDEA, FABP4, DIO1, SLC5A2, HMGN3, CAPZB, CPT1A, PON1, AQP8, APOC3, ACD, H6PD, PCSK9, RAI1, GRID2, KPNA1, VLDLR, STK32A, NXPH4, CES1, ELK4, DHCR7, HIF1AN, VAMP7, GSTK1,
TBC1D2B, SCD, PRKAR2B, ACOX1, DBH, NPR1, LAMB2, SPTLC2, PPARD, CRTC2, SIRT2, PLVAP, PDE3B, PPP1R3B, GIT2, TNFAIP1, SLC4A4, ADIPOR1, LMNA, VAV2, LDLRAP1, ASNS, PLA2G10, DKK3, PABPC4,
ACOT13, RNF10, SEC16B, USP33, IL1B, LMF1, PRPSAP2, PITPNM1, BCO1, WNK4, ZEB1, KDM3A, SCG5, OSTM1, XPNPEP1, SSTR1, DLG2, CLPS, POMC, KLB, MGLL, NCOR1, DBI, OMA1, SREBF1,
NR1H4, P2RX6, DOP1B, GNA11, GPAM, LIPG, PRKAB1, PRLH, APOE, FOXO1, SETD1A, AVPR1A, IRS2, NKX2-3, ELMOD1, KIT, G6PC3, ADORA2B, MUC2, NR2C2, SNAP47, TSHR, INPPL1, CDKN1B, MIER1,
ABCC6, AEBP1, PPARG, OSMR, TMC6, AP2A2, DHRS2, DBN1, SIK3, NTRK2, SMPD1, NUAK2, TRPC3, TCF7, CRH, RSBN1, GNMT, PCK1, NR1D2, TYK2, CSPG4, FFAR4, PRKAA2, ARSK, INPP5K,
PRKCI, CRTC1, CAV1, GATM, CEBPA, THRB, AKAP9, RASA3, NPY6RP, APOB, CISD2, HSD11B1, SIRT6, ABCG8, NCOA3, SPTLC1, LONRF3, NEDD4L, ANKRD26, MFSD2A, ALDH16A1, USHBP1, HNF4A, ANGPTL4, PLIN2,
SLC23A2, PPM1L, IL25, CCDC80, RGS4, ACADL, PROP1, MTRF1L, SLC37A4, LIPA, LIPC, TACR1, ADIPOR2, APOA2, SGMS2, PNLIP, AHCYL1, ANGPTL6, MOGAT2, AGRP, ACOT11, AGTR2, WHRN, MRAP2, TBC1D10A,
TNFSF4, NR0B2, DHCR24, SPART, SGK1, UMOD, TMEM68, POR, SCARB1, HPN, IL1RN, ACADS, LCAT, MSTN, OED, SETMAR, FABP2, MEN1, VAV3, ABCC2, RETREG3, ABCB11, LCH, G6PC2, PIK3CB,
DNAJC5G, SOAT1, P2RY13, PRLHR, BGLAP, PEDS1, MC2R, TLR2, COL18A1, CRTC3, DUSP1, PNPLA2, NMU, IGFBP3, SMYD2, MYO6, ATXN2, INSR, CSF2, IFITM1, FFAR2, SYT1, CRHR1, RARRES2, ACTB,
CIB2, STK39, NPY2R, CHRM3, FGF10, FGL1, DARS2, HCN4, GUSB, CYP19A1, KISS1R, CDH23, SLC38A10, LOC102723475, CXCL14, NPY5R, DLK1, ADRA1B, PSEN1, AQP3, ALPI, CACNG3, CNOT3, CIDEC, DNAJC15,
LIF, CLOCK, MGAT4A, APOA1, NPL, PLIN1, STAR, MYO7A, ELOVL6, RRM2B, APOA5, MGAT4B, NEIL1, CACNA1B, TGFB1, ADGRF5, NOS2, WWOX, CPT1C, LPIN1, GPR26, CYP27A1, BSND, G6PC1, AGT,
GCGR, CEP19, ALMS1, SLC27A5, HRH1, BHMT, SLC9A3, IL10, MAP3K1, ABHD5, ARHGEF4, MBTPS1, DIXDC1, PITX3, AHSG, CRBN, NSUN2, WRN, PDE10A, KMT5B, TNS2, KMT2B, ACSS1, BBS5, CYB561,
APOBEC1, JAK1, UCP3, EPB41L5, JUND, TXNIP, FABP6, SLC5A10, LIPE, SCP2, USH1C, SIRT3, TRA2B, AMACR, NOS3, FGF23, CEACAM1, ARHGDIA, GPR12, BCAT2, UBR1, ABCA1, LIPI, RNF7, KCNK3,
GCK, SLC26A3, NR1H3, PON2, LRP5, CREBBP, PPARA, MPV17, MTA1, PLA2G12B, TM9SF4, MYSM1, SFRP5, SCNN1B, SGO2, TUB, CCL13, AQP9, MC3R, HTR2C, PEMT, SLC16A2, UBE2B, SLC25A4, GNAS,
MTTP, GPIHBP1, PANK1

Gene list: abnormal circulating lipid level
Link: http://www.informatics.jax.org/searches/Phat.cgi?id=MP:0003949
